# ceritinib

Organism: Homo sapiens
Source: DrugCentral

Targets (35):
- FGFR4 (fibroblast growth factor receptor 4): pIC50 6.02; kinase
- KDR (kinase insert domain receptor): pIC50 5.38; kinase
- ABL1 (ABL proto-oncogene 1, non-receptor tyrosine kinase): pIC50 5.9; kinase
- ROCK2 (Rho associated coiled-coil containing protein kinase 2): pIC50 5.9; kinase
- LYN (LYN proto-oncogene, Src family tyrosine kinase): pIC50 6.08; kinase
- MET (MET proto-oncogene, receptor tyrosine kinase): pIC50 5.87; kinase
- LCK (LCK proto-oncogene, Src family tyrosine kinase): pIC50 6.25; kinase
- ETV6 (ETS variant transcription factor 6): pIC50 5.49; transcription factor
- FLT3 (fms related receptor tyrosine kinase 3): pIC50 7.22; kinase
- IGF1R (insulin like growth factor 1 receptor): pIC50 8.097; kinase
- KIT (KIT proto-oncogene, receptor tyrosine kinase): pIC50 5.89; kinase
- MKNK2 (MAPK interacting serine/threonine kinase 2): pIC50 5.65; kinase
- EGFR (epidermal growth factor receptor): pIC50 6.05; kinase
- JAK2 (Janus kinase 2): pIC50 6.21; kinase
- FGFR3 (fibroblast growth factor receptor 3): pIC50 6.37; kinase
- FGFR2 (fibroblast growth factor receptor 2): pIC50 6.59; kinase
- RET (ret proto-oncogene): pIC50 6.4; kinase
- CDK2 (cyclin dependent kinase 2): pIC50 5.4; kinase
- BTK (Bruton tyrosine kinase): pIC50 5.47; kinase
- JAK3 (Janus kinase 3): pIC50 5.1; kinase
- JAK1 (Janus kinase 1): pIC50 5.43; kinase
- TSSK1B (testis specific serine kinase 1B): pIC50 7.638; kinase
- FGR (FGR proto-oncogene, Src family tyrosine kinase): pIC50 5.71; kinase
- KCNH2 (potassium voltage-gated channel subfamily H member 2): pIC50 5.9; ion channel
- NTRK2 (neurotrophic receptor tyrosine kinase 2): pIC50 5.74; kinase
- PDGFRA (platelet derived growth factor receptor alpha): pIC50 5.94; kinase
- ALK (ALK receptor tyrosine kinase): inhibitor; mechanism of action; pIC50 9.699; kinase
- NTRK1 (neurotrophic receptor tyrosine kinase 1): pIC50 5.56; kinase
- ABCB1 (ATP binding cassette subfamily B member 1): pEC50 7.05; transporter
- ZAP70 (zeta chain of T cell receptor associated protein kinase 70): pIC50 5.01; kinase
- INSR (insulin receptor): agonist; pIC50 8.155; kinase
- SYK (spleen associated tyrosine kinase): pIC50 5.52; kinase
- CDK4 (cyclin dependent kinase 4): pIC50 5.33; kinase
- ROS1 (ROS proto-oncogene 1, receptor tyrosine kinase): pIC50 6.85; kinase
- SRC (SRC proto-oncogene, non-receptor tyrosine kinase): pIC50 5.77; kinase
